Organism: Mus musculus
Source: Enrichr library MGI Mammalian Phenotype 2017
Set type: genes associated with a phenotype

Genes (45):
Hspa4, Comt, Stx1a, Ptchd1, Grin2a, Kmt2d, Arx, Ube2a, Sorbs2, Ctnnb1, Ksr1, Crbn, Itm2b, Rasgrf1, Slc6a8, Carf, Sp4, Cdc14b, Esr2, Efna3, Nrep, Mecp2, Trpv1, Kcnab2, Nrn1,
Zic2, Camk4, Cdkl5, Nlgn3, Ehmt1, Homer1, Chrm3, Wwc1, Camk2b, Itsn1, Lrrn4, Ube3a, Mapt, Gabbr2, C1ql3, Atrx, Tmem108, Mmp9, Ccdc88a, Kif17

Set: MP:0009454 impaired contextual conditioning behavior
